Organism: Homo sapiens
Source: DSigDB
Evidence: approved drug, ChEMBL activity

Targets (1):
- OPRM1 (opioid receptor mu 1)

Compound: naloxone
